# phosphatidylinositol-3,4,5-trisphosphate binding

Organism: Bos taurus
Source: Gene Ontology annotations
Aspect: molecular function
Evidence codes: IBA biological aspect of ancestor; IDA direct assay; IEA electronic annotation; ISS sequence or structural similarity

Binding to phosphatidylinositol-3,4,5-trisphosphate, a derivative of phosphatidylinositol in which the inositol ring is phosphorylated at the 3', 4' and 5' positions.

Genes annotated directly (8):
- ADAP2 (ArfGAP with dual PH domains 2): enables, IBA; IEA
- ARAP3 (ArfGAP with RhoGAP domain, ankyrin repeat and PH domain 3): enables, IEA; IBA
- ARRB1 (arrestin beta 1): enables, IDA PMID:10022830; IEA
- ARRB2 (arrestin beta 2): enables, IDA PMID:10022830; IEA
- FUNDC2 (FUN14 domain containing 2): enables, ISS
- MAPKAP1 (MAPK associated protein 1): enables, ISS; IEA
- MYO10 (myosin X): enables, IDA PMID:20930142; IDA PMID:21666676; IBA
- ZFYVE1 (zinc finger FYVE-type containing 1): enables, IBA

Genes annotated directly: enables, IEA (15):
- AKT1 (AKT serine/threonine kinase 1)
- ARAP1 (ArfGAP with RhoGAP domain, ankyrin repeat and PH domain 1)
- ARAP2 (ArfGAP with RhoGAP domain, ankyrin repeat and PH domain 2)
- ARHGAP9 (Rho GTPase activating protein 9)
- COMMD1 (copper metabolism domain containing 1)
- DAPP1 (dual adaptor of phosphotyrosine and 3-phosphoinositides 1)
- IQGAP1 (IQ motif containing GTPase activating protein 1)
- IQGAP2 (IQ motif containing GTPase activating protein 2)
- JPH2 (junctophilin 2)
- MYO1G (myosin IG)
- OGT (O-linked N-acetylglucosamine (GlcNAc) transferase)
- PHLDA3 (pleckstrin homology like domain family A member 3)
- PIRT (phosphoinositide interacting regulator of transient receptor potential channels)
- RAG2 (recombination activating 2)
- RS1 (retinoschisin 1)

Identifier: GO:0005547
Synonyms: PIP3 binding
Parent terms: is a anion binding; is a phosphatidylinositol phosphate binding
